Gene set: 15757864-Table4
Species: Homo sapiens
Database: Harmonizome dataset GeneSigDB Published Gene Signatures
Study: PMID:15757864
Link: http://genesigdb.org/genesigdb/signaturedetail.jsp?signatureId=15757864-Table4
Set type: PubMedID
Association: gene-PubMedID associations by PubMedID of publication reporting gene signature
Measurement: association by data aggregation

Genes (69):
- ADH1B (alcohol dehydrogenase 1B (class I), beta polypeptide)
- ADH1C (alcohol dehydrogenase 1C (class I), gamma polypeptide)
- ADIPOQ (adiponectin, C1Q and collagen domain containing)
- ADIRF (adipogenesis regulatory factor)
- AKR1C2 (aldo-keto reductase family 1 member C2)
- ALDH2 (aldehyde dehydrogenase 2 family member)
- AOC3 (amine oxidase copper containing 3)
- APBA2 (amyloid beta precursor protein binding family A member 2)
- APOD (apolipoprotein D)
- AQP3 (aquaporin 3 (Gill blood group))
- BASP1 (brain abundant membrane attached signal protein 1)
- C1S (complement C1s)
- CACNB2 (calcium voltage-gated channel auxiliary subunit beta 2)
- CADM1 (cell adhesion molecule 1)
- CD226 (CD226 molecule)
- CD4 (CD4 molecule)
- CDH11 (cadherin 11)
- CDH2 (cadherin 2)
- CFD (complement factor D)
- CHN1 (chimerin 1)
- CRYBG1 (crystallin beta-gamma domain containing 1)
- CXCL12 (C-X-C motif chemokine ligand 12)
- DPT (dermatopontin)
- DPYD (dihydropyrimidine dehydrogenase)
- DUSP1 (dual specificity phosphatase 1)
- ERBB4 (erb-b2 receptor tyrosine kinase 4)
- FABP4 (fatty acid binding protein 4)
- FBLN5 (fibulin 5)
- FBP2 (fructose-bisphosphatase 2)
- FEZ1 (fasciculation and elongation protein zeta 1)
- FKBP2 (FKBP prolyl isomerase 2)
- FOS (Fos proto-oncogene, AP-1 transcription factor subunit)
- G0S2 (G0/G1 switch 2)
- GAD1 (glutamate decarboxylase 1)
- GSTM1 (glutathione S-transferase mu 1)
- H1-10 (H1.10 linker histone)
- HMCES (5-hydroxymethylcytosine binding, ES cell specific)
- HOPX (HOP homeobox)
- HSPA2 (heat shock protein family A (Hsp70) member 2)
- IFITM2 (interferon induced transmembrane protein 2)
- IGFBP5 (insulin like growth factor binding protein 5)
- LRRK1 (leucine rich repeat kinase 1)
- MAOB (monoamine oxidase B)
- MT1X (metallothionein 1X)
- MYBPC2 (myosin binding protein C2)
- MYL9 (myosin light chain 9)
- MYO5A (myosin VA)
- MYOC (myocilin)
- NRG2 (neuregulin 2)
- NUCB2 (nucleobindin 2)
- PARVB (parvin beta)
- PC (pyruvate carboxylase)
- PIP5K1B (phosphatidylinositol-4-phosphate 5-kinase type 1 beta)
- PLAAT3 (phospholipase A and acyltransferase 3)
- PLIN1 (perilipin 1)
- POMZP3 (POM121 and ZP3 fusion)
- PPP1R12B (protein phosphatase 1 regulatory subunit 12B)
- PTHLH (parathyroid hormone like hormone)
- RAMP1 (receptor activity modifying protein 1)
- RBP4 (retinol binding protein 4)
- RCN1 (reticulocalbin 1)
- SACS (sacsin molecular chaperone)
- SELL (selectin L)
- SLC39A8 (solute carrier family 39 member 8)
- SLCO3A1 (solute carrier organic anion transporter family member 3A1)
- SYNM (synemin)
- TF (transferrin)
- ZBTB16 (zinc finger and BTB domain containing 16)
- ZFP36 (ZFP36 zinc finger CCCH-type)
